Organism: Mus musculus
Source: miEAA, GO Annotations indirect mature

microRNAs (40):
- mmu-miR-9-5p
- mmu-miR-669o-3p
- mmu-miR-149-5p
- mmu-miR-34b-5p
- mmu-miR-297b-5p
- mmu-miR-669n
- mmu-miR-374c-5p
- mmu-miR-340-5p
- mmu-miR-758-3p
- mmu-miR-3082-5p
- mmu-miR-410-3p
- mmu-miR-7b-5p
- mmu-miR-136-5p
- mmu-miR-344e-3p
- mmu-miR-466e-3p
- mmu-miR-592-5p
- mmu-miR-124-3p
- mmu-miR-1955-3p
- mmu-miR-26a-5p
- mmu-miR-467g
- mmu-miR-374b-5p
- mmu-miR-369-3p
- mmu-miR-466a-3p
- mmu-miR-669a-3p
- mmu-miR-30e-5p
- mmu-miR-344d-3p
- mmu-miR-669a-3-3p
- mmu-miR-466d-3p
- mmu-miR-190a-5p
- mmu-miR-129-5p
- mmu-miR-541-5p
- mmu-miR-137-3p
- mmu-let-7b-5p
- mmu-miR-297b-3p
- mmu-miR-297c-5p
- mmu-miR-297a-5p
- mmu-miR-15a-5p
- mmu-miR-181a-5p
- mmu-miR-325-3p
- mmu-miR-466g

microRNA set: regulation of postsynaptic density assembly (GO:0099151)
